Disease: cholelithiasis
Species: Mus musculus
Database: Alliance of Genome Resources disease annotations
Description: Presence or formation of GALLSTONES in the BILIARY TRACT, usually in the gallbladder (CHOLECYSTOLITHIASIS) or the common bile duct (CHOLEDOCHOLITHIASIS).
Identifier: DOID:10211
Synonyms: Cholelithiases
Parent terms: is a gallbladder disease; is a biliary tract disease
Child terms with annotated genes: cholecystolithiasis (5); Gallstones (3)
Evidence codes: IEA electronic annotation

Associated genes (6):
- Apoe (apolipoprotein E): implicated via orthology, IEA based on APOE (Hsa)
- Cckar (cholecystokinin A receptor): marker via orthology, IEA based on CCKAR (Hsa)
- Cftr (CF transmembrane conductance regulator): marker via orthology, IEA based on CFTR (Hsa)
- Cyp17a1 (cytochrome P450, family 17, subfamily a, polypeptide 1): implicated via orthology, IEA based on CYP17A1 (Hsa)
- Smad4 (SMAD family member 4): marker via orthology, IEA based on SMAD4 (Hsa)
- Ugt1a1 (UDP glucuronosyltransferase 1 family, polypeptide A1): implicated via orthology, IEA based on UGT1A1 (Hsa)

Further genes annotated to more specific terms (4):
- Pot1b (protection of telomeres 1B)
- Abcb4 (ATP-binding cassette, sub-family B member 4)
- Pot1a (protection of telomeres 1A)
- Pla2g2a (phospholipase A2, group IIA (platelets, synovial fluid))
